Organism: Mus musculus
Source: Gene Ontology annotations
Aspect: biological process
Evidence codes: IEA electronic annotation; IMP mutant phenotype

Genes annotated directly (2):
- Abcc9 (ATP-binding cassette, sub-family C member 9): acts upstream of or within, IMP PMID:16456098
- Nos3 (nitric oxide synthase 3, endothelial cell): involved in, IEA

Further genes annotated to more specific terms (279):
Cysltr1, Arpin, Kdr, Rhoa, Abcg3, Stub1, Edn2, Ptgir, C3, Edn3, Comp, Mas1, Slc5a6, Casr, Npr1, Abcc2, Ccl4, Myl9, C2cd4b, Ptpn11, Bcr, Ager, Zdhhc21, Per2, Slc22a1,
Adra1a, Nppa, Ren1, Htr7, Sod3, Avpr1a, Pdgfb, Kcnmb1, F2rl1, Agtr2, Plekha7, Npy1r, Svep1, Oxgr1, Rap1gds1, Cav1, Uts2r, Chga, Bdkrb2, S100a1, Adra2a, Atg5, Il18, Cftr, Dock4,
Scpep1, Fgg, Itgb1, Itgb1bp1, Mgll, Tjp3, Manf, Trpv1, Tnf, Tacr2, Itga9, Bloc1s6, Adcyap1, Gpr4, Itga1, Ace, Pde2a, Ptgs2, Tbxas1, Calca, Ppard, Calhm5, Mylk, Irag1, Fabp5,
Dock5, Nppb, Vegfa, Hif1a, Gucy1a1, Slc5a1, C2cd4a, Flvcr2, Avp, Kcna5, Zeb2, Adora2b, Sbp, Htr2a, Adora1, Icam1, Ctnnbip1, Gclm, Ins2, Grip2, Gpx1, Spry1, Cx3cl1, Sirt1, Rgs2,
Bmp6, Dbh, Dusp5, Hrh1, Oxtr, Esr2, Add3, Slc27a1, Src, Capn1, Arhgap35, Ednra, Fbn1, Smtnl1, Htr2b, Cd36, Gper1, Itga4, Abcc8, Nr3c1, Cps1, Ocln, Ece1, Adra1d, Sell,
Adrb1, Agtr1b, Ednrb, Slc8a1, Uts2b, Sh3gl2, Mfsd2a, Alox5, Faah, Arhgap42, Agt, Smad6, Agtr1a, Uts2, Scarb1, Adm, Slc27a4, Serpinf2, Fgfbp3, Adra2c, Mkks, Kcnj8, Lcn10, Ins1, Kng1,
Ptger2, P2rx1, Adcy6, Rock2, Nos1, Ucn, Pla2g6, Egfr, Ptgs1, Plec, Slc22a5, Kng2, Htr2c, Akap12, Cd38, Scnn1b, Smpd3, Prkaa1, Trpa1, Bbs2, Acta2, Hmgcr, Apln, Sod1, Tjp1,
Avpr2, Adrb2, Akt1, Map2k1, Adora2a, Rbfox2, Tacr1, Sbpl, Gja5, Cldn5, Ptp4a3, Vstm4, Fam3a, Kcnma1, Mrgprd, Angpt1, Pecam1, Mtnr1b, Drd1, Trpm4, Amot, Tgfb1, G6pdx, Gclc, Grk2,
Slc6a4, P2ry2, Mmp2, Cxcr2, Abr, Cyp2j5, Lep, Trpv4, Adra1b, Pde5a, Fgb, P2rx4, Pde3a, Htr1b, Slc16a2, Avpr1b, Fermt2, Adra2b, Ddah1, Abl1, Slc2a1, Npr3, Ceacam1, Slc1a5, Slit2,
Ahr, Plod3, Abcb1a, Cdh5, Slc22a2, Edn1, Drd5, P2ry1, Plvap, Fga, Abcg2, Ren2, Lrp1, Hrh2, Kat2b, Snta1, Cacna1g, Klk1b1, Bmpr2, Wdr35, Ramp2, Ptprm, Htr1a, Tjp2, Abcc1,
Adrb3, Gja1, Abcb1b, Atp1a2, Cbs, Apoe, Ptprj, Tbxa2r, Ehf, Ext2, Ifnb1, Foxc2, Tgfbr3, Atp2b1, Gch1, Chrm3, Ext1, Shc1, Sod2, Foxc1, Ptger3, Rock1, F2r, Ptk2, Asic2,
Htr1d, Prkg1, Cacna1c, Klf2

GO term: vascular process in circulatory system
A circulatory process that occurs at the level of the vasculature.
Identifier: GO:0003018
Synonyms: vasculature process
Parent terms: is a circulatory system process
Child terms with annotated genes: vascular transport (23); regulation of vascular permeability (61); blood vessel diameter maintenance (208)
